porphobilinogen
Homo sapiens, DSigDB

Evidence: text mining of abstracts

Genes named with it (2):
- F9 (coagulation factor IX): PMID 22974111, 20442414, 19822707, 21090799, 21383008, 20583792
- HMBS (hydroxymethylbilane synthase): PMID 24603363, 23308205, 23308205, 23908040, 23908040, 23908040
